# Nuclear non-senile cataract

Organism: Homo sapiens
Source: DisGeNET, curated associations
Class: Disease or Syndrome

Associated genes (18):
- GJA8 (gap junction protein alpha 8): score 0.42; ORPHANET; 2 papers
- BFSP1 (beaded filament structural protein 1): score 0.40; ORPHANET; 1 papers
- CRYBB1 (crystallin beta B1): score 0.40; ORPHANET; 3 papers
- CRYBB3 (crystallin beta B3): score 0.40; ORPHANET; 2 papers
- CRYGC (crystallin gamma C): score 0.40; ORPHANET; 2 papers
- MIP (major intrinsic protein of lens fiber): score 0.40; ORPHANET; 3 papers
- NHS (NHS actin remodeling regulator): score 0.40; ORPHANET; 3 papers
- WFS1 (wolframin ER transmembrane glycoprotein): score 0.40; ORPHANET; 1 papers
- CRYAA (crystallin alpha A): score 0.32; ORPHANET; 3 papers
- CRYGD (crystallin gamma D): score 0.32; ORPHANET; 3 papers
- CRYAB (crystallin alpha B): score 0.31; ORPHANET; 3 papers
- CRYBA1 (crystallin beta A1): score 0.31; ORPHANET; 2 papers
- CRYBB2 (crystallin beta B2): score 0.31; ORPHANET; 2 papers
- EPHA2 (EPH receptor A2): score 0.31; ORPHANET; 1 papers
- CRYBA2 (crystallin beta A2): score 0.30; ORPHANET; 1 papers
- GJA3 (gap junction protein alpha 3): score 0.30; ORPHANET; 3 papers
- FYCO1 (FYVE and coiled-coil domain autophagy adaptor 1): score 0.30; ORPHANET; 2 papers
- UNC45B (unc-45 myosin chaperone B): score 0.30; ORPHANET; 1 papers

UMLS: C1112705
